Organism: Danio rerio
Source: Gene Ontology annotations
Aspect: molecular function
Evidence codes: IBA biological aspect of ancestor; IEA electronic annotation

Genes annotated directly (6):
- taf4b (TAF4B RNA polymerase II, TATA box binding protein (TBP)-associated factor): contributes to, IBA
- taf9 (TAF9 RNA polymerase II, TATA box binding protein (TBP)-associated factor): contributes to, IBA
- taf1 (TAF1 RNA polymerase II, TATA box binding protein (TBP)-associated factor): enables, IEA; IBA
- taf2 (TAF2 RNA polymerase II, TATA box binding protein (TBP)-associated factor): contributes to, IBA
- snapc2 (small nuclear RNA activating complex, polypeptide 2): enables, IEA
- taf6l (TAF6-like RNA polymerase II, p300/CBP-associated factor (PCAF)-associated factor): enables, IEA

Genes annotated directly: enables, IBA (5):
- tbpl2 (TATA box binding protein like 2)
- brf2
- gtf2h3
- tbp (TATA box binding protein)
- drap1 (DR1 associated protein 1)

GO term: RNA polymerase II general transcription initiation factor activity
A general transcription initiation factor activity that contributes to transcription start site selection and transcription initiation of genes transcribed by RNA polymerase II. The general transcription factors for RNA polymerase II include TFIIB, TFIID, TFIIE, TFIIF, TFIIH and TATA-binding protein (TBP). In most species, RNA polymerase II transcribes all messenger RNAs (mRNAs), most untranslated regulatory RNAs, the majority of the snoRNAs, four of the five snRNAs (U1, U2, U4, and U5), and other small noncoding RNAs. For some small RNAs there is variability between species as to whether it is transcribed by RNA polymerase II or RNA polymerase III. However there are also rare exceptions, such as Trypanosoma brucei, where RNA polymerase I transcribes certain mRNAs in addition to its normal role in rRNA transcription.
Identifier: GO:0016251
Synonyms: basal RNA polymerase II transcription factor activity; general RNA polymerase II transcription factor activity; GTF2 activity
Parent terms: is a general transcription initiation factor activity
